# efflux transmembrane transporter activity

Organism: Danio rerio
Source: Gene Ontology annotations
Aspect: molecular function
Evidence codes: IBA biological aspect of ancestor; IDA direct assay; IEA electronic annotation; IMP mutant phenotype; ISS sequence or structural similarity

Enables the transfer of a specific substance or related group of substances from the inside of the cell to the outside of the cell across a membrane.

Genes annotated directly (5):
- xpr1b (xenotropic and polytropic retrovirus receptor 1b): enables, IMP PMID:23791524; ISS; IBA
- abcc4 (ATP binding cassette subfamily C member 4 (PEL blood group)): enables, IDA PMID:25478949
- abcg2c (ATP-binding cassette, sub-family G (WHITE), member 2c): enables, IEA
- abcg2a (ATP-binding cassette, sub-family G (WHITE), member 2a): enables, IEA
- abcg2d (ATP binding cassette subfamily G member 2 (JR blood group)): enables, IBA; IEA

Further genes annotated to more specific terms (1):
- slc39a9 (solute carrier family 39 member 9)

Identifier: GO:0015562
Synonyms: efflux permease activity; efflux transporter activity
Parent terms: is a transmembrane transporter activity
Child terms with annotated genes: monoatomic cation efflux transmembrane transporter activity (1)
